Organism: Danio rerio
Source: ZFIN single-gene phenotypes, by affected structure or process
Aspect: zebrafish anatomy

Genes whose perturbation gives this phenotype (1):
- reln (reelin): (absent) reln<nub23/nub23> (AB) ZDB-PUB-190724-9

Phenotype: stratum marginale
Dorsalmost layer of the tectal neuropile that  does not receive direct retinal inputs, receives axonal projections from the torus longitudinalis.
Identifier: ZFA:0001348
Synonyms: strata marginale; stratum fibrosum marginale
Parent terms: is a anatomical entity; is a portion of tissue; part of tectal neuropile
